Organism: Homo sapiens
Source: Human Phenotype Ontology gene annotations

Genes with this phenotype in their diseases (1):
- DAND5 (DAN domain BMP antagonist family member 5): visceral heterotaxy 13 (OMIM:621079, 1/1)

Phenotype: Infracardiac total anomalous pulmonary venous connection
Type 3 total anomalous pulmonary venous connection.
Identifier: HP:0011721
Synonyms: Infracardiac total anomalous pulmonary venous connexion; Type 3 total anomalous pulmonary venous connection
Parent terms: is a Total anomalous pulmonary venous return
